GO term: acetylesterase activity
Species: Candida albicans SC5314
Database: Gene Ontology annotations
Description: Catalysis of the reaction: an acetic ester + H2O = an alcohol + acetate.
Identifier: GO:0008126
Parent terms: is a short-chain carboxylesterase activity
Aspect: molecular function
Evidence codes: IBA biological aspect of ancestor

Genes annotated directly (2):
- CAALFM_C207410WA (putative carboxylic ester hydrolase): enables, IBA
- EHT1 (medium-chain fatty acid ethyl ester synthase/esterase): enables, IBA
